# GOBP_REGULATION_OF_COMPLEMENT_ACTIVATION_ALTERNATIVE_PATHWAY

Organism: Homo sapiens
Source: MSigDB 2026.2.Hs, GO biological process

regulation of complement activation, alternative pathway

Members (9):
C3, MIR520B, CFH, CR1, CFP, MIR520E, CFI, VSIG4, SUSD4

Exact source: GO:0030451
